Organism: Rattus norvegicus
Source: miEAA, miRWalk GO mature

microRNAs (1):
- rno-miR-23b-3p

microRNA set: GO0010694 positive regulation of alkaline phosphatase activity
